short tooth root
Mus musculus, Mouse Genome Informatics, Mammalian Phenotype annotations of single-gene genotypes

decreased length of the part of a tooth that is implanted in the gum; the root is located below the neck of the tooth, covered by cementum rather than enamel, and attached by the periodontal ligament to the alveolar bone

Identifier: MP:0030497
Synonyms: decreased length of dental root; decreased length of tooth root; short dental root; short dental roots; short tooth roots
Parent terms: is a abnormal tooth root morphology

Genes whose perturbation gives this phenotype (2):
- Alpl (alkaline phosphatase, liver/bone/kidney): Alpl<tm1Jlm>/Alpl<tm1Jlm> PMID:22991301
- Sp6 (trans-acting transcription factor 6): Sp6<tm1.1Ibmm>/Sp6<tm1.1Ibmm> PMID:18297738
